Gene list: abnormal abdominal fat pad morphology
Species: Mus musculus (genes given as human orthologs)
Database: Harmonizome dataset MPO Gene-Phenotype Associations
Description: any structural anomaly of the encapsulated adipose tissue in the abdomen (Mammalian Phenotype Ontology, MP_0000010)
Link: http://www.informatics.jax.org/searches/Phat.cgi?id=MP:0000010
Set type: phenotype
Association: gene-phenotype associations from phenotyping studies of knockout mice
Measurement: association by various assays depending on phenotype

Genes (167):
TERF2IP CYP19A1 NOS3 LEPR BAG3 NPC1 CSF2 RAI1 ACTB GDF15 NCOR1 CSPG4 PLIN1 RAPGEF3 GCGR ADRB3 ATXN2 LEP SIRT1 FTO IL1R1 PDE3B PNRC2 OPA3 SRA1
PLSCR3 CHRM3 PITPNA LIPA CDKAL1 ESRRA ADRM1 TLR5 PTPN1 NPY6RP DOK1 WRN AQP7 TSN PPARA LPIN1 ZEB1 SAMD4A NCOA3 KDM3A OSMR SLC27A5 SERPINE1 CLCN3 FSTL3
SLC5A10 KLF3 NPR3 ASIP HIF1AN PNPLA2 CDKN1B GNG3 THRA SLC2A4 LGALS12 UNC5C MBD5 CDKN1A CEBPD NR2C2 SERPINA12 BBS2 RLN3 CEACAM1 EIF4H ADIPOQ PPARGC1B SELENOM PPP1R3A
MLXIPL PRLR ACE TBC1D4 NPY1R HTR2C LHCGR FABP2 BUB1B SLC30A5 CAV1 CEBPB AGT ID2 CRBN GFRA2 ESR1 ANGPTL3 SIRT7 PSIP1 DUSP1 RBL1 FGF21 ADIPOR2 GPAM
TRIB1 ADRB2 PLVAP DRD2 GPR12 FSHR PCK1 GNAS INSIG1 BBS12 NPY5R MAPK8 HDC FFAR3 LIPE CIDEC G0S2 HSD11B1 PPARD AGPAT2 CCL13 CEBPA RMI1 LGR4 PRCP
PLA2G1B POMC GHR DNM3OS BCAT2 VGF PYY SERTAD2 MSTN AGTR2 ACOT13 UCP3 TRPV1 PCSK1 TLR4 PPARG NTRK2 KCNJ11 OMA1 PRKAB1 BRD2 DHCR24 ARRDC3 PLIN2 VLDLR
NCOR2 SIK3 RCAN2 PHF2 MMP19 EIF4EBP1 BRS3 APOE CBL SGMS2 PTTG1 NR1H4 GPD2 PGF TNKS BSCL2 KMT2B
